chemical homeostasis
Xenopus laevis, Gene Ontology annotations

Any biological process involved in the maintenance of an internal steady state of a chemical.

Identifier: GO:0048878
Parent terms: is a homeostatic process
Child terms with annotated genes: carbohydrate homeostasis (16); monoatomic ion homeostasis (77); intracellular chemical homeostasis (68); lipid homeostasis (4); inorganic ion homeostasis (65); multicellular organismal-level chemical homeostasis (6)
Aspect: biological process
Evidence codes: IEA electronic annotation

Genes annotated directly: acts upstream of or within, IEA (8):
- g6pc1.2.L (glucose-6-phosphatase, catalytic subunit 1, gene 2 L homeolog)
- g6pc1.3.L (glucose-6-phosphatase, catalytic subunit 1, gene 3 L homeolog)
- g6pc1.S (glucose-6-phosphatase, catalytic subunit 1, gene 1 S homeolog)
- g6pc1.L (glucose-6-phosphatase, catalytic subunit 1, gene 1 L homeolog)
- g6pc1.3.S (glucose-6-phosphatase, catalytic subunit 1, gene 3 S homeolog)
- adcy8.S (adenylate cyclase 8 (brain) S homeolog)
- g6pc1.2.S (glucose-6-phosphatase, catalytic subunit 1, gene 2 S homeolog)
- adcy8.L (adenylate cyclase 8 (brain) L homeolog)

Further genes annotated to more specific terms (100):
- app.L (amyloid beta precursor protein L homeolog)
- aqp4.L (aquaporin 4 L homeolog)
- atp13a2.L (ATPase cation transporting 13A2 L homeolog)
- atp1a1.L (ATPase Na+/K+ transporting subunit alpha 1 L homeolog)
- atp1b1.S (ATPase Na+/K+ transporting subunit beta 1 S homeolog)
- atp2c1.L (ATPase, Ca++ transporting, type 2C, member 1 L homeolog)
- atp2c1.S (ATPase, Ca++ transporting, type 2C, member 1 S homeolog)
- bglap.S (bone gamma-carboxyglutamate protein S homeolog)
- bola2B.L (bolA family member 2B L homeolog)
- calb1.L (calbindin 1 L homeolog)
- calb1.S (calbindin 1 S homeolog)
- casr.S (calcium-sensing receptor S homeolog)
- ccdc47.L (coiled-coil domain containing 47 L homeolog)
- ccdc47.S (coiled-coil domain containing 47 S homeolog)
- cd40.L (CD40 molecule, TNF receptor superfamily member 5 L homeolog)
- cd40.S (CD40 molecule, TNF receptor superfamily member 5 S homeolog)
- cftr.L (cystic fibrosis transmembrane conductance regulator L homeolog)
- cnnm1.L (cyclin and CBS domain divalent metal cation transport mediator 1 L homeolog)
- cnnm2.L (cyclin and CBS domain divalent metal cation transport mediator 2 L homeolog)
- cnnm2.S (cyclin and CBS domain divalent metal cation transport mediator 2 homeolog S)
- cnnm4.L (cyclin and CBS domain divalent metal cation transport mediator 4 L homeolog)
- commd1.L (copper metabolism domain containing 1 L homeolog)
- cyb561.L (cytochrome b561 L homeolog)
- cybrd1.L (cytochrome b reductase 1 L homeolog)
- fbxl5.L (F-box and leucine-rich repeat protein 5 L homeolog)
- fitm2.L (fat storage-inducing transmembrane protein 2 L homeolog)
- foxk2.L (forkhead box K2 L homeolog)
- foxo1.L (forkhead box O1 L homeolog)
- fth1.2.L (ferritin, heavy polypeptide 1, gene 2 L homeolog)
- fth1.L (ferritin, heavy polypeptide 1, gene 1 L homeolog)
- fth1.S (ferritin, heavy polypeptide 1, gene 1 S homeolog)
- fthi.S (ferritin heavy chain 1 S homeolog)
- fxn.L (frataxin L homeolog)
- gck.L (glucokinase (hexokinase 4) L homeolog)
- gcm2.S (glial cells missing homolog 2 S homeolog)
- hamp2.L (hepcidin antimicrobial peptide 2 L homeolog)
- has2.S (hyaluronan synthase 2 S homeolog)
- hk1.L (hexokinase 1 L homeolog)
- hk3.L (hexokinase 3 L homeolog)
- hk3.S (hexokinase 3 S homeolog)
- hkdc1.L (hexokinase domain containing 1 L homeolog)
- hkdc1.S (hexokinase domain containing 1 S homeolog)
- ireb2.L (iron responsive element binding protein 2 L homeolog)
- kcnk16.L (potassium channel, two pore domain subfamily K, member 16 L homeolog)
- lamtor1.S (late endosomal/lysosomal adaptor, MAPK and MTOR activator 1 S homeolog)
- ldah.L (lipid droplet associated hydrolase L homeolog)
- letm1.L (leucine zipper-EF-hand containing transmembrane protein 1 L homeolog)
- letm1.S (leucine zipper-EF-hand containing transmembrane protein 1 S homeolog)
- mcu.L (mitochondrial calcium uniporter L homeolog)
- mcu.S (mitochondrial calcium uniporter S homeolog)
- mcub.L (mitochondrial calcium uniporter dominant negative beta subunit L homeolog)
- mcub.S (mitochondrial calcium uniporter dominant negative beta subunit S homeolog)
- MGC76132.L (Ferritin, lower subunit (Ferritin L) L homeolog)
- ncoa4.L (nuclear receptor coactivator 4 L homeolog)
- ncoa4.S (nuclear receptor coactivator 4 S homeolog)
- nr1h4.L (nuclear receptor subfamily 1 group H member 4 L homeolog)
- pdzd8.S (PDZ domain containing 8 S homeolog)
- pik3r1.S (phosphoinositide-3-kinase regulatory subunit 1 S homeolog)
- rgn.L (regucalcin L homeolog)
- ryr1.L (ryanodine receptor 1 (skeletal) L homeolog)
- ryr3.L (ryanodine receptor 3 L homeolog)
- scara5.S (scavenger receptor class A member 5 S homeolog)
- scnn1a.L (sodium channel, non voltage gated 1 alpha subunit L homeolog)
- scnn1b.L (sodium channel, non voltage gated 1 beta subunit L homeolog)
- scnn1g.L (sodium channel, non voltage gated 1 gamma subunit L homeolog)
- sco2.S (synthesis of cytochrome C oxidase 2 S homeolog)
- slc30a5.L (solute carrier family 30 (zinc transporter), member 5 L homeolog)
- slc30a5.S (solute carrier family 30 (zinc transporter), member 5 S homeolog)
- slc30a7.L (solute carrier family 30 (zinc transporter), member 7 L homeolog)
- slc30a7.S (solute carrier family 30 (zinc transporter), member 7 S homeolog)
- slc30a9.S (solute carrier family 30 (zinc transporter), member 9 S homeolog)
- slc39a9.L (solute carrier family 39 member 9 L homeolog)
- slc39a9.S (solute carrier family 39 member 9 S homeolog)
- slc7a11.L (solute carrier family 7 member 11 L homeolog)
- slc7a11.S (solute carrier family 7 member 11 S homeolog)
- slc9a1.L (solute carrier family 9 member 1 L homeolog)
- slc9a1.S (solute carrier family 9 member 1 S homeolog)
- slc9a4.L (solute carrier family 9 member A4 L homeolog)
- slc9a4.S (solute carrier family 9 member A4 S homeolog)
- slc9a5.L (solute carrier family 9 member A5 L homeolog)
- slc9a6.L (solute carrier family 9, subfamily A (NHE6, cation proton antiporter 6), member 6 L homeolog)
- slc9a7.L (solute carrier family 9 member A7 L homeolog)
- slc9a7.S (solute carrier family 9 member A7 S homeolog)
- slc9a8.S (solute carrier family 9 member 8 S homeolog)
- slc9a9.L (solute carrier family 9, subfamily A (NHE9, cation proton antiporter 9), member 9 L homeolog)
- smdt1.L (single-pass membrane protein with aspartate-rich tail 1 L homeolog)
- smdt1.S (single-pass membrane protein with aspartate-rich tail 1 S homeolog)
- stat3.L (signal transducer and activator of transcription 3 gene 1 L homeolog)
- stim2.S (stromal interaction molecule 2 S homeolog)
- stk11.L (serine/threonine kinase 11 L homeolog)
- stk11.S (serine/threonine kinase 11 S homeolog)
- tfrc.L (transferrin receptor L homeolog)
- tfrc.S (transferrin receptor S homeolog)
- tmco1.S (transmembrane and coiled-coil domains 1 S homeolog)
- tnfrsf11a.L (tumor necrosis factor receptor superfamily member 11a L homeolog)
- usf1.S (upstream transcription factor 1 S homeolog)
- wfs1.L (Wolfram syndrome 1 (wolframin) L homeolog)
- wfs1.S (Wolfram syndrome 1 (wolframin) S homeolog)
- XB5993457.S (provisional ortholog of aquaporin 4 S homeolog)
- xpr1.L (xenotropic and polytropic retrovirus receptor 1 L homeolog)
